GO term: nicotinamide N-methyltransferase activity
Species: Xenopus laevis
Database: Gene Ontology annotations
Description: Catalysis of the reaction: S-adenosyl-L-methionine(1+) + nicotinamide = 1-methylnicotinamide + S-adenosyl-L-homocysteine.
Identifier: GO:0008112
Parent terms: is a N-methyltransferase activity; is a S-adenosylmethionine-dependent methyltransferase activity
Aspect: molecular function
Evidence codes: IEA electronic annotation

Genes annotated directly (1):
- nnmt.L (nicotinamide N-methyltransferase L homeolog): enables, IEA
